# Methiazole

Organism: Homo sapiens
Source: Probes & Drugs

Targets (5):
- LMNA (lamin A/C): biochemical pActivity 5.8
- SMN1 (survival of motor neuron 1, telomeric): biochemical pActivity 5.7
- CYP1A2 (cytochrome P450 family 1 subfamily A member 2): biochemical pActivity 6.3
- CYP2C19 (cytochrome P450 family 2 subfamily C member 19): biochemical pActivity 5.0
- HIF1A (hypoxia inducible factor 1 subunit alpha): biochemical pActivity 5.5
